# peripheral nerve sheath neoplasm

Organism: Mus musculus
Source: Alliance of Genome Resources disease annotations
Evidence codes: IEA electronic annotation

A peripheral nervous system neoplasm that is located in the connective tissue surrounding nerves.

Associated genes (1):
- Lats2 (large tumor suppressor 2): implicated via orthology, IEA based on lats2 (Dre)

Further genes annotated to more specific terms (16):
Bglap, Bglap2, Bglap3, Coq6, Kdm4b, Kit, Lztr1, Mxi1, Nf1, Nf2, Nme1, Nme2, Prune1, Smarcb1, Trp53, Vegfa

Identifier: DOID:3193
Synonyms: neoplasm of the nerve sheath; nerve sheath tumour
Parent terms: is a peripheral nervous system neoplasm; is a Nerve Sheath Neoplasms
Child terms with annotated genes: malignant peripheral nerve sheath tumor (2); neurofibroma (14)
